B-lymphoblastic leukemia/lymphoma
Mus musculus, Rat Genome Database disease ontology annotations

A B-cell acute lymphoblastic leukemia that is characterized by the presence of too many B-cell lymphoblasts in the blood and bone marrow.

Identifier: DOID:0080630
Synonyms: acute pre-B-cell leukemia; B-ALL; B-cell leukemia; B-cell leukemias; B-cell lymphocytic leukemia; B-cell lymphocytic leukemias
Parent terms: is a B-cell acute lymphoblastic leukemia; is a B-cell lymphoma
Child terms with annotated genes: childhood B-cell acute lymphoblastic leukemia (1); B-lymphoblastic leukemia/lymphoma with BCR-ABL1 (1); B-lymphoblastic leukemia/lymphoma MLL rearranged (1); B-lymphoblastic leukemia/lymphoma with ETV6-RUNX1 (3); B-Cell Chronic Lymphocytic Leukemia (65)
Evidence codes: IDA direct assay; IEP expression pattern; IMP mutant phenotype; ISO sequence orthology

Genes annotated directly (45):
- Tnfsf13 (tumor necrosis factor (ligand) superfamily, member 13): ISO PMID:15488762
- Akr1c18 (aldo-keto reductase family 1, member C18): treatment, ISO PMID:26116659
- Trp53 (transformation related protein 53): disease progression, ISO PMID:22699455
- Sufu (SUFU negative regulator of hedgehog signaling): ISO from ClinVar PMID:25741868
- Il5 (interleukin 5): IMP PMID:15368290
- Wt1 (WT1 transcription factor): ISO from ClinVar PMID:12640141
- Duxbl1 (double homeobox B-like 1): ISO from CTD PMID:27019113
- Bcr (BCR activator of RhoGEF and GTPase): IMP PMID:9310467
- Ccn2 (cellular communication network factor 2): ISO from CTD PMID:24154679
- Stk11 (serine/threonine kinase 11): ISO from ClinVar PMID:25741868
- Etv6 (ets variant 6): ISO from CTD PMID:15217836
- Tcf3 (transcription factor 3): ISO from CTD PMID:19246562
- Stat5a (signal transducer and activator of transcription 5A): ISO PMID:27018255
- Nf1 (neurofibromin 1): ISO from ClinVar PMID:17576681
- Irf8 (interferon regulatory factor 8): IMP PMID:20585039
- Ahr (aryl-hydrocarbon receptor): ISO from CTD PMID:35687267
- Myc (Myc proto-oncogene, bHLH transcription factor): IMP PMID:22120021
- Irf4 (interferon regulatory factor 4): IMP PMID:20585039; IMP PMID:21818355; IMP PMID:25006123
- Atf7ip (activating transcription factor 7 interacting protein): ISO from CTD PMID:24413735
- Flt3 (FMS-like tyrosine kinase 3): ISO PMID:8562934
- Rb1 (RB transcriptional corepressor 1): ISO from ClinVar PMID:25741868
- Myb (Myb proto-oncogene, transcription factor): disease progression, ISO PMID:21853052
- Tdo2 (tryptophan 2,3-dioxygenase): ISO from CTD PMID:35687267
- Cdkn2a (cyclin dependent kinase inhibitor 2A): IMP PMID:21622646 | susceptibility, ISO PMID:26104880 | treatment, IMP PMID:16618932
- Pax5 (paired box 5): ISO from CTD PMID:24013638
- Tfpi (tissue factor pathway inhibitor): treatment, ISO PMID:19874310
- Abl1 (Abl proto-oncogene 1, non-receptor tyrosine kinase): treatment, ISO PMID:21481795
- Ercc4 (excision repair cross-complementing rodent repair deficiency, complementation group 4): ISO from ClinVar PMID:23623386
- Tnfsf8 (tumor necrosis factor (ligand) superfamily, member 8): ISO from CTD PMID:9058727
- Isx (intestine specific homeobox): ISO from CTD PMID:35687267
- Crlf2 (cytokine receptor-like factor 2): ISO from CTD PMID:24141364
- Bcl2l1 (BCL2-like 1): severity, IMP PMID:18216295
- F3 (coagulation factor III, tissue factor): treatment, ISO PMID:19874310
- Gata3 (GATA binding protein 3): ISO from CTD PMID:24141364
- Cyp3a13 (cytochrome P450, family 3, subfamily a, polypeptide 13): treatment, ISO PMID:21225912
- Stat3 (signal transducer and activator of transcription 3): ISO from CTD PMID:19796711
- F13a1 (coagulation factor XIII, A1 subunit): ISO PMID:16894461
- Brd2 (bromodomain containing 2): ISO PMID:14563639
- Pdgfra (platelet derived growth factor receptor, alpha polypeptide): treatment, IDA PMID:22447844
- Ikzf1 (IKAROS family zinc finger 1): ISO from CTD PMID:24141364 | disease progression, ISO PMID:22699455
- Ido1 (indoleamine 2,3-dioxygenase 1): ISO from CTD PMID:35687267
- Runx1 (runt related transcription factor 1): ISO from CTD PMID:15217836 | onset, ISO PMID:21822204
- Ccnd1 (cyclin D1): IEP PMID:23169640
- Fh1 (fumarate hydratase 1): ISO from ClinVar PMID:25741868
- Mga (MAX gene associated): ISO from CTD PMID:24413735

Further genes annotated to more specific terms (64):
Abcg2, Acoxl, Aicda, Apoe, Atm, Bcl11a, Bcl2, Bmf, Bmpr1a, Btk, Cbl, Ccdc50, Cd40, Cd40lg, Cd5, Cd79b, Cd86, Cpeb1, Ctla4, Dkc1, Dnmt3b, Ercc2, Farp2, Fas, Gnas,
Icam1, Ifng, Il10, Il19, Il1a, Il1b, Il1rn, Il6, Itga4, Lef1, Mir143, Mir145a, Ms4a1, Msh6, Mthfr, P2rx7, Palb2, Pecam1, Plcg2, Pmaip1, Polb, Ppp2r5c, Pramex1, Prkd2, Ptgs2,
Qpct, Rbl2, Sf3b1, Sp140, Tert, Tfrc, Thbd, Tnf, Tnfrsf10b, Tnfrsf11a, Tnfsf11, Topbp1, Vdr, Xrcc1
